inositol phosphate catabolic process (GO:0071545)
Caenorhabditis elegans, WormEnrichr library Coexpression Predicted GO Biological Process 2018

Set type: genes predicted for the term from their co-expression with genes already linked to it

Genes (87):
acy-4, amt-3, atl-1, cand-1, cept-2, chc-1, ckr-2, clh-6, cua-1, cyld-1, D2030.2, daf-2, daf-8, dhhc-8, dkf-2, dop-2, eat-6, egl-10, egl-4, egl-8, epg-5, F46F11.1, gcy-28, gly-2, gpcp-1,
hecd-1, hipr-1, hpo-11, ints-1, jnk-1, let-765, marc-5, marc-6, mca-3, met-2, mgl-3, mlst-8, nca-2, ncr-1, nhl-2, nxf-1, osm-3, par-1, par-4, pde-1, pde-2, pdfr-1, pezo-1, pgm-1, phka-1,
phkb-1, pifk-1A, pigk-1, pkc-1, plc-1, pod-2, psme-4, qui-1, rabx-5, rbc-1, rbf-1, rde-1, rde-12, rme-8, sax-7, sel-2, ser-3, snf-6, spl-3, tbc-14, tbc-9, tig-2, trk-1, trpp-8, ttc-7,
ubr-1, unc-103, unc-13, unc-14, unc-16, unc-26, unc-79, uso-1, vps-11, vps-50, vps-54, zyg-9
